Set: PMC9929861-mmc2.xlsx-HS-PSS-Unnamed 4 MAP3K14
Species: Homo sapiens
Database: Enrichr library Rummagene kinases
Study: PMC9929861
Set type: gene sets mined from supplementary tables of open-access papers
Resource: https://rummagene.com/

Genes (132):
FLVCR2 MAGEA1 MAGEA4 ARID1A POU3F3 FOXN3 MAGEA9 KRTAP10-4 MAGEA6 CNGB1 ITGB6 CDHR4 INTU GAMT CCT2 NHSL2 ITGA10 CUL2 OR4E2 LRSAM1 MYORG ATXN3 AIP KRTAP1-5 PLCB3
NFX1 AHI1 OR4A8 SCRIB KRTAP10-10 TMEM186 TCHH CDHR3 OR4C46 RGN PARP10 UBXN11 UACA PHACTR4 SCN9A KRTAP10-5 GPSM2 ALPK3 KRTAP10-6 SLC35B1 ZNF384 PKD1L3 HTT MAGEA8 LRP2
DENND4B MLLT3 FMNL3 HTRA1 SRA1 PFKL FBXO44 KRTAP1-1 SCAF4 KRTAP10-12 MTX1 CCL15 KRTAP10-11 INCENP HNRNPUL1 GPR158 IQGAP1 ANKRD35 GATD3 SCN3A PCDHA9 TEX13C ANKLE1 MAGEA2B MAGEA2
KRTAP10-2 TNFSF18 CFAP107 OR1L4 OR4A5 PGBD5 PLCG2 DOT1L FBXL7 OR2F1 KRTAP1-4 MAGEA12 KRTAP10-8 RBM19 CEP78 PCDHA7 DNAH17 AVPR1B KRTAP10-3 APBA3 MYLK4 DDX52 MAGEA9B TMEM260 MAGEA10
SREBF1 GTF3C1 SPTBN4 CLCN2 OR2F2 PRAG1 NDUFA13 KDM6B IMP3 THNSL2 NOTCH4 SYN2 OR1L6 NOP9 AADACL3 MAGEA11 PKDCC GPX1 HERPUD2 KRTAP10-1 KRTAP1-3 FCRL3 MRPS26 CRLF2 MAGEA3
CCL23 NBAS DHPS FCRL5 ARHGAP10 KRTAP10-9 FCGBP
